Organism: Bos taurus
Source: Gene Ontology annotations
Aspect: cellular component
Evidence codes: IBA biological aspect of ancestor; IEA electronic annotation

Genes annotated directly (4):
- AKAP5 (A-kinase anchoring protein 5): located in, IEA
- ZDHHC2 (zinc finger DHHC-type palmitoyltransferase 2): is active in, IEA | located in, IEA
- RAB11A (RAB11A, member RAS oncogene family): is active in, IBA
- AP3M1 (adaptor related protein complex 3 subunit mu 1): is active in, IEA

GO term: postsynaptic recycling endosome
A recycling endosome of the postsynapse. In postsynaptic terminals with dendritic spines, it is typically located at the base of a dendritic spine. It is involved in recycling of neurotransmitter receptors to the postsynaptic membrane. In some cases at least, this recycling is activated by postsynaptic signaling and so can play a role in long term potentiation.
Identifier: GO:0098837
Synonyms: postsynaptic recycling outpost
Parent terms: is a recycling endosome; is a postsynaptic endosome
Child terms with annotated genes: postsynaptic recycling endosome membrane (1)
